Organism: Homo sapiens
Source: ChEA3 tissue library, colon
Content: genes co-expressed with the factor in samples of this tissue

Co-expressed genes (300):
PMS1 NUBPL ZNF100 ZNF708 SWSAP1 MTBP AFG2A TSEN2 ZNF738 TADA2A MCPH1 ZNF678 TMPRSS7 C2orf68 DPH6 MRPL42 TRDMT1 KLB GIN1 ZNF519 CNEP1R1 CRIPTO3 TAS2R64P MITD1 CCDC66
YAF2 CFAP68 CARF KCTD6 C9orf85 ZFPM2 RPGRIP1L ZNF280D KIRREL3 PPIL3 FBXO22 DHODH ZNF684 DDX50P1 TAS2R4 E2F5 ZC3H8 RANBP17 PIAS2 NUDT6 NUDCD2 KATNAL2 HSD17B7 ARSG SEC22A
MMS22L GAPDHP72 GDAP2 SHPRH ATP5MGL MCM9 ZNF85 ZGRF1 TMEM105 CCDC150 PRKN TATDN3 TBC1D32 ZNF2 ZNF20 PTCD2 FAM227B SCAI ABHD18 CNTNAP3 ATP1A4 CDIN1 DLEU1 LCTL DYNC2LI1
POC1B SCLT1 ZNG1E CEP43 CNTLN ZNF225 TVP23C SMAD2 CC2D2A PRDM5 GULP1 TYW5 HDIP1 LINC02210 FAM204A ZSCAN2 LRRC28 ZNF268 LRRC34 MTRF1 FSD1L LRRIQ1 NME7 KCNG4 MTHFD2P1
SENP7 PCNX4 LRRC49 STXBP4 LA16C-431H6.6 ZFP14 MAPDA CNTNAP3B TEX9 CTD-2245F17.3 PIK3C3 PTGR2 NDUFAF5 ZNF670-ZNF695 THADA AL354822.1 VASH2 THAP6 PAPOLG RP11-646I6.3 ZNF169 DCLRE1C AC009967.3 CDKL1 LRTOMT
RGS17 ZFAND4 ZNF546 MTFMT RP11-310N16.1 ZFP37 SDCCAG8 SCAPER ANKRD36B TPM3P9 N4BP2L2 RMDN1 CEP63 NRG4 FBXL2 ZNF594 S100PBP ELAC1 RUFY2 GRIN2B RSRC1 AIPL1 RP11-820K3.3 RFTN2 ANKRD45
SLC6A16 PDE6A TRPM7 CCDC27 GSDMA SPEF2 CTD-2521M24.4 SMIM8 UTP25 PPIP5K2 ODF2L C6orf163 VWA5B1 CFAP70 PLA2G12A PTPN4 SYCP1 EMSY SLC4A5 ZNF431 TUBD1 ZNF583 SERPINA10 SCYL3 SEPTIN7P2
ZNF527 ZNF273 PABPC1P11 ASB3 ZNF397 CCNB3P1 RPH3A CEP57L1 ZNF195 BCDIN3D HTR7P1 MAP1LC3C QTMAN CTC-281F24.3 LTO1 UQCRHL ICE2 AC074141.3 MIR9-1HG ZFP82 AC004813.1 AC074019.2 PTBP2 RP5-1198O20.5 CYP1A2
NKAP CENPC ZFP30 ESYT3 FKBP7 ZNF7 RP11-12M9.4 NPAT ZNF675 UBAP1L ATG12 NSMCE2 ZNF765 PXMP4 GADL1 TSPAN19 ERV3-1 FRA10AC1 CEP295 METTL22 WHAMMP2 TTLL7 SREK1 UGGT2 ADAT2
EPS15P1 COQ6 RPL5P32 GVQW1 CEP41 HMGB1P24 PIGB HARBI1 ASTE1 ZNF669 ZNG1A BP-21201H5.1 DNAH6 WBP2NL C8orf44 NMNAT1 LYRM7 AOX2P TMEM182 PCDHB1 GOSR1 ABRAXAS1 BEND2 AL360294.1 CA5B
RP5-994D16.11 TMEM266 DNAH14 RP11-124L9.2 SUPT20H GARNL3 LGI1 OR1AB1P ZNF559 GAPDHP70 WTIP ADGRV1 MED12L LRRC37A7P DZIP3 CRYZL1 PCBD2 MTA3 ZNF563 TMEM68 TMC2 RP11-24B13.2 MSANTD1 HYPK ZNF599
DRC8 MMACHC LRP12 ZNF620 DNAAF6 TAF1L GTF2H5 ZIK1P1 BMS1P8 RP11-226E21.4 ICA1L TRAPPC5 ZNF737 RP4-701O16.5 TRMT10B LRRC74B MBIP ZNF677 RPAP2 ZNF639 LAMB4 TRAPPC2 TRIM59 NME6 GUF1

Transcription factor: FAM200B (zinc finger BED-type containing 11)
